Organism: Dictyostelium discoideum
Source: Gene Ontology annotations
Aspect: biological process
Evidence codes: IMP mutant phenotype

Genes annotated directly (1):
- ireA (IRE family protein kinase): involved in, IMP PMID:29632077

GO term: regulation of IRE1-mediated unfolded protein response
Any process that modulates the frequency, rate or extent of the IRE1-mediated unfolded protein response.
Identifier: GO:1903894
Synonyms: regulation of endoplasmic reticulum unfolded protein response; IRE1 signaling; regulation of IRE1 branch of UPR; regulation of UPR signaling by IRE1 stress sensor
Parent terms: is a regulation of endoplasmic reticulum unfolded protein response
Regulates: regulates IRE1-mediated unfolded protein response
